# TG(22:2(13Z,16Z)/22:0/20:5(5Z,8Z,11Z,14Z,17Z))

Organism: Homo sapiens
Source: Harmonizome dataset HMDB Metabolites of Enzymes
Set type: metabolite
Association: protein-metabolite associations by manual literature curation
Measurement: association by literature curation

Genes (34):
PNLIPRP1, P4HB, PNPLA4, APOA5, CPT1A, LIPE, MOGAT1, PNLIPRP2, DGAT2, MOGAT2, CES1, SLC27A1, MTTP, LIPC, MGLL, CD36, CEL, LIPA, APOA1, CETP, APOA4, LIPG, PLB1, PNPLA3, APOB,
CPT2, PNLIP, MOGAT3, LPL, DGAT1, CPT1B, LIPF, APOE, APOC3

Link: http://www.hmdb.ca/metabolites/HMDB54397
